# NCALD

Organism: Homo sapiens
Source: Enrichr library huMAP
Set type: proteins that physically interact with the named protein or belong to its complex
Resource: http://proteincomplexes.org/

Genes (11):
STX1B SNAP91 SYN1 MAPT SNCB HPCA NAPB DPYSL3 PPP3R1 CDH13 VSNL1
